# PMC8168470-Table 5.xlsx-Casp-4 GSDMS down-GSE120280-TC1

Organism: Homo sapiens
Source: Enrichr library Rummagene signatures
Set type: gene sets mined from supplementary tables of open-access papers
Resource: https://rummagene.com/

Labelled down (14):
- ACTN1 (actinin alpha 1)
- ALDH2 (aldehyde dehydrogenase 2 family member)
- APEX1 (apurinic/apyrimidinic endodeoxyribonuclease 1)
- EVL (Enah/Vasp-like)
- HMGN1 (high mobility group nucleosome binding domain 1)
- LAIR1 (leukocyte associated immunoglobulin like receptor 1)
- LAIR2 (leukocyte associated immunoglobulin like receptor 2)
- MTAP (methylthioadenosine phosphorylase)
- NDRG3 (NDRG family member 3)
- PRDX6 (peroxiredoxin 6)
- PSD3 (pleckstrin and Sec7 domain containing 3)
- PVR (PVR cell adhesion molecule)
- QPCT (glutaminyl-peptide cyclotransferase)
- SGTB (small glutamine rich tetratricopeptide repeat co-chaperone beta)

Study: PMC8168470, GSE120280
